Eif3f
Mus musculus, miEAA, NPInter mature

microRNAs (8):
- mmu-miR-105
- mmu-miR-1190
- mmu-miR-1199-5p
- mmu-miR-1968-5p
- mmu-miR-290a-3p
- mmu-miR-292a-3p
- mmu-miR-434-3p
- mmu-miR-467a-3p
